# recycling endosome (GO:0055037)

Organism: Caenorhabditis elegans
Source: WormEnrichr library GO Cellular Component GeneRIF
Set type: genes linked to the term through PubMed papers that mention both

Genes (41):
alx-1, amph-1, arx-7, atg-9, ced-10, chc-1, clic-1, cnt-1, crp-1, dnpp-1, eff-1, egl-5, ehbp-1, exc-5, exc-9, glr-1, mig-14, num-1, par-5, pmk-3, rab-10, rab-11.1, rab-35, rab-5, rab-6.2,
rabx-5, rack-1, rei-1, rme-1, rme-8, rpm-1, sec-10, sma-6, snx-1, sorf-1, sorf-2, tat-1, tbc-2, uev-1, unc-108, unc-60
